Organism: Mus musculus
Source: Gene Ontology annotations
Aspect: biological process
Evidence codes: IBA biological aspect of ancestor; IEA electronic annotation; ISO sequence orthology; ISS sequence or structural similarity

Genes annotated directly (5):
- Hsbp1 (heat shock factor binding protein 1): involved in, IBA
- Hsbp1l1 (heat shock factor binding protein 1-like 1): involved in, IBA
- Hspa1a (heat shock protein family A (Hsp70) member 1A): involved in, ISO
- Hspa1b (heat shock protein family A (Hsp70) member 1B): involved in, ISO
- Rbbp7 (retinoblastoma binding protein 7, chromatin remodeling factor): involved in, IEA; ISO; ISS PMID:7503932

GO term: cellular heat acclimation
Any process that increases heat tolerance of a cell in response to high temperatures.
Identifier: GO:0070370
Synonyms: cellular thermotolerance
Parent terms: is a heat acclimation; is a cellular response to heat
